Alpha-Linolenic acid
Homo sapiens, Harmonizome dataset HMDB Metabolites of Enzymes

A linolenic acid with cis-double bonds at positions 9, 12 and 15. Shown to have an antithrombotic effect. (Chemical Entities of Biological Interest Ontology, CHEBI_27432)

Link: http://www.hmdb.ca/metabolites/HMDB01388
Set type: metabolite
Association: protein-metabolite associations by manual literature curation
Measurement: association by literature curation

Genes (30):
- ACOT1 (acyl-CoA thioesterase 1)
- ACOT2 (acyl-CoA thioesterase 2)
- ACOT4 (acyl-CoA thioesterase 4)
- ACOT7 (acyl-CoA thioesterase 7)
- ACOT8 (acyl-CoA thioesterase 8)
- BAAT (bile acid-CoA:amino acid N-acyltransferase)
- ELOVL4 (ELOVL fatty acid elongase 4)
- FADS1 (fatty acid desaturase 1)
- FADS2 (fatty acid desaturase 2)
- PLA2G10 (phospholipase A2 group X)
- PLA2G12A (phospholipase A2 group XIIA)
- PLA2G12B (phospholipase A2 group XIIB)
- PLA2G1B (phospholipase A2 group IB)
- PLA2G2A (phospholipase A2 group IIA)
- PLA2G2D (phospholipase A2 group IID)
- PLA2G2E (phospholipase A2 group IIE)
- PLA2G2F (phospholipase A2 group IIF)
- PLA2G3 (phospholipase A2 group III)
- PLA2G4A (phospholipase A2 group IVA)
- PLA2G4B (phospholipase A2 group IVB)
- PLA2G4C (phospholipase A2 group IVC)
- PLA2G4D (phospholipase A2 group IVD)
- PLA2G4E (phospholipase A2 group IVE)
- PLA2G4F (phospholipase A2 group IVF)
- PLA2G5 (phospholipase A2 group V)
- PLA2G6 (phospholipase A2 group VI)
- PLAAT3 (phospholipase A and acyltransferase 3)
- PLB1 (phospholipase B1)
- SLC8A1 (solute carrier family 8 member A1)
- TRPV1 (transient receptor potential cation channel subfamily V member 1)
